# Mouse 136 L2/3 IT PPP

Organism: Mus musculus
Source: Enrichr library Allen Brain Atlas 10x scRNA 2021
Set type: marker genes of a cell type
Resource: https://portal.brain-map.org/

Up-regulated or higher (16):
- Ak3 (adenylate kinase 3)
- Camkk1 (calcium/calmodulin-dependent protein kinase kinase 1, alpha)
- Cav2 (caveolin 2)
- Cog6 (component of oligomeric golgi complex 6)
- Focad (focadhesin)
- Gm40841 (predicted gene, 40841)
- Gpr88 (G-protein coupled receptor 88)
- Kcnc4 (potassium voltage gated channel, Shaw-related subfamily, member 4)
- Lhx2 (LIM homeobox protein 2)
- Ophn1 (oligophrenin 1)
- Ranbp9 (RAN binding protein 9)
- Samd4 (sterile alpha motif domain containing 4)
- Svbp (small vasohibin binding protein)
- Tmem255a (transmembrane protein 255A)
- Wfs1 (wolframin ER transmembrane glycoprotein)
- Wwp1 (WW domain containing E3 ubiquitin protein ligase 1)

Down-regulated or lower (7):
Dscam, Gabrg3, Nfib, Nrsn1, Reps2, Robo2, Sorl1
